Protein Synthesis: Arginine
Mus musculus, SMPDB, Enrichment Map gene sets

Identifier: SMP0111853
Note: members projected from human orthologs

Genes (36):
Rack1, Rars1, Rpl11, Rpl13a, Rpl17, Rpl18, Rpl18a, Rpl19, Rpl22, Rpl23, Rpl24, Rpl26, Rpl32, Rpl37, Rpl39, Rpl4, Rpl7, Rplp1, Rplp2, Rps10, Rps11, Rps14, Rps15a, Rps16, Rps18,
Rps19, Rps21, Rps25, Rps26, Rps27, Rps3, Rps4x, Rps5, Rps7, Rps9, Rpsa
